Organism: Homo sapiens
Source: miEAA, miRTarBase mature

microRNAs (1):
- hsa-miR-18a-3p

microRNA set: PTPRN
